# ZNF101

Organism: Homo sapiens
Source: miEAA, NPInter precursor

microRNAs (3):
- hsa-mir-181d
- hsa-mir-1260b
- hsa-mir-181c
